Organism: Macaca mulatta
Source: Gene Ontology annotations
Aspect: biological process
Evidence codes: IEA electronic annotation

Genes annotated directly (1):
- MYOCD (myocardin): involved in, IEA

Further genes annotated to more specific terms (2):
DNMT1, SOD2

GO term: regulation of phenotypic switching
Any process that modulates the frequency, rate or extent of phenotypic switching.
Identifier: GO:1900239
Parent terms: is a regulation of cellular process
Regulates: regulates phenotypic switching
Child terms with annotated genes: negative regulation of phenotypic switching (1); positive regulation of phenotypic switching (1)
